# SOX2 (part 1 of 3)

Organism: Homo sapiens
Source: Harmonizome dataset ChEA Transcription Factor Targets
Set type: transcription factor
Association: target gene-transcription factor associations from low-throughput or high-throughput transcription factor functional studies
Measurement: association by data aggregation

SRY (sex determining region Y)-box 2. This intronless gene encodes a member of the SRY-related HMG-box (SOX) family of transcription factors involved in the regulation of embryonic development and in the determination of cell fate. The product of this gene is required for stem-cell maintenance in the central nervous system, and also regulates gene expression in the stomach. Mutations in this gene have been associated with optic nerve hypoplasia and with syndromic microphthalmia, a severe form of structural eye malformation. This gene lies within an intron of another gene called SOX2 overlapping transcript (SOX2OT). [provided by RefSeq, Jul 2008] (NCBI Entrez Gene Database, 6657)

Genes (8153):
NOL10, POLR3GL, MTHFD1L, DHDDS, TXNIP, UNC45A, NEURL2, NFATC2IP, MTMR7, MYO18A, SRSF11, ADRA1A, PREX1, CBLB, COL4A2, RDH13, SALL1, PLK3, NXN, TMTC4, CACNB2, SSR4, FTCD, STK38, SRP68,
MAGED1, PSMA8, RRBP1, CNOT9, SRSF4, PTGER4, DDR1, IPPK, SFXN3, ZNF706, TMBIM4, PTPRF, FBXO30, DUS3L, SHQ1, IRX4, PS1TP4, TMEM54, STAT5A, CTSD, CD163L1, RPS3A, ETHE1, RAB3IP, TNIK,
CRABP2, ABCB5, LRRC3, TRIM16, TGFB1I1, CGGBP1, MKX, DNMT3L, PTER, PRAG1, MORC4, PIGX, RBM4B, EPHX2, CDIN1, LOXL3, IL17RD, SLC23A3, GPR45, CDK5R2, CD36, PRXL2B, TMEM163, PDE4C, EPHA7,
LAMB3, PRODH2, SETD4, SETD1B, FBXO3, ADCYAP1, GNAS, TRIB3, MLEC, PLCH1, ABHD14B, RAB11A, ZDHHC8, SLC24A2, NRL, MREG, SPCS3, OTP, PELO, ADGRG5, TRIM22, SLC9C1, THAP2, FGFR1OP2, RHOH,
H2BC21, GRAP2, GSTK1, ATP1A1, CIB2, PEX26, OR5AC2, DPYSL5, RBMS3, WDR47, GOLIM4, POU3F3, COQ5, PRIM1, TRIM32, DNAJB1, SORBS3, CDCA7L, MSN, GJB4, CPA4, LOC100505767, TRAM1L1, MYO1D, SFXN5,
TRPS1, SLIT3, MAP1B, PCYOX1L, BTRC, TBL1XR1, MEIG1, UHRF2, UPF2, S1PR2, HELZ, GTF3C3, STX16, ATP2B4, TRIP12, DNAI7, IFNGR2, TAF9B, PUDP, TWSG1, YTHDF3, NAPG, LDAH, ARHGAP35, SINHCAF,
L3HYPDH, UCA1, TMEM132B, SHH, NAALADL2, KCNA6, PSMD7, ICOS, DCC, ADRM1, IRX6, FKBP5, PRDM14, MECP2, TRAIP, PKP4, SEC16A, IL15RA, CALM2, MUSK, OS9, PF4, CNTN6, DAPK3, SLC37A4,
PIK3C3, CAPN15, H2AC12, XKR4, SCARB2, DKK2, SERPINB9, SHC4, SMYD3, PPP4R2, SLC12A8, ACSM3, KLHL2, GTPBP3, SELENOW, PPARGC1A, ELP3, COL25A1, BPIFC, TNFRSF11B, AKT1S1, ARK2N, DPP10, NUDCD2, NCOA7,
REST, TXNL1, ITGA1, EXTL2, TRIM13, CYB561D2, NEDD4, P2RY2, TBC1D24, ZNF281, ABCA4, RABGEF1, WRN, LYPD3, UBB, CFAP95, SYK, DUSP14, BMPR2, ETV7, VDAC3, TSLIG1, IP6K2, BANK1, CPED1,
QRICH2, GATA2, LGSN, CST3, LDHD, KDR, ARSD, NFE2, OR5D13, SLC7A3, VDAC1, ANKRD23, SLC5A1, TXLNG, KRTAP2-1, RCL1, PRDM10-DT, TFAP2A, KNG1, UBE2N, INHBA, STX8, SETDB2, XIRP2, SREBF2,
ACKR1, HBS1L, ENTPD3, ATG13, RNF6, HSD17B14, STK32B, DLL1, RP2, SCEL, TUBA1A, THEM4, MRPL42, TMCC3, CSRP1, TRERF1, PCDHGA3, RXRA, ABCB6, TFPI2, PCMTD2, FAM50B, ZNF205, NR1I3, PICALM,
OR14I1, LPXN, NUP88, NFAT5, IGFBP3, PLEKHO1, ISL2, CLDN4, RGS9, ADIPOR2, TNKS, IL25, PLXDC1, ZNF33B, TXNDC16, CDC42SE1, MORC1, INTS9, CAVIN2, SCML1, KDELR2, FOXR2, CLCC1, ZNF7, IL1RAP,
AUTS2, SRSF7, SH3BP5, PLCG1, IFNLR1, PRRC2B, CD22, NSMAF, MCTP2, CD37, SLC15A2, ZNF777, GK2, SLC5A11, HTR2A, PCSK5, ELOVL2, CRTC3, LINC00526, TGDS, RAB24, ANKRD22, CBX8, DTX3L, PTPN6,
USP3, CIAO2A, ARHGAP12, DPP3, LMO3, OTX1, LMBR1, CLIC3, MFHAS1, PTEN, KLK11, RPL5, KIAA1586, ANAPC10, TAF1B, NCS1, PRDX4, LTBR, REEP1, STX12, SUCNR1, ZBTB22, CHORDC1, AIF1L, SHTN1,
GPR19, EOGT, TOGARAM1, SNX16, CHCHD2, GGNBP2, AKR7A2, NEK2, JUN, CHD2, OR5C1, ALG8, LGI2, TMPRSS3, CD200R1, H2BP2, PLA2G4E, CDH5, DEF8, CRYL1, FPR2, KRT7, H4C5, NPHP3, C20orf96,
PNPLA3, FRMD5, KLHL8, RSBN1L, PIGK, HOXC6, TNFSF18, HAND1, UBN2, TK1, CMKLR2, JPH1, FCMR, EFHC2, TSPAN17, CD99, DORIP1, ALMS1, AHR, UTRN, CTNNA2, WT1, C9orf43, PCCA, PLEKHA5,
ZNF530, SPIN1, POU3F2, ZBTB45, CBLIF, DNAJA4, ACSL6, PRDX1, SSRP1, CETN3, RFX1, PER1, AMPD3, ANAPC1, IFNG, RPL37A, CLSTN2, SENP6, ZSCAN22, CENPO, THSD4, CILK1, WDR33, SIGLEC7, CLYBL,
STAC2, DPPA3, SFRP2, NEDD1, DCD, FGF14, TRIM5, LRTM2, RDH10, SH2D4B, CCDC85B, ULK1, CHCHD10, ZKSCAN2, MMS22L, P2RX3, RASL11B, EIF2AK3, MYADM, ZNF804A, PRMT5, TYW2, BBS9, FBXO34, MORN4,
H2AC21, CBX2, RRAS2, RACGAP1, SSBP3, H2AC13, ADARB1, CCDC51, ZFPM1, CPSF4, FADS1, FOXR1, MNX1, B3GLCT, CRNKL1, GALNT12, PPP1R14C, RAB8B, SMARCA2, HHIP, RMI1, FBXO8, C1orf210, LRRC47, GPR61,
TSLIG3C, UGP2, TMTC2, RPS7, XRCC1, NAPB, PTGR1, TENT5A, GTF2IRD2, SLC16A12, USP8, MXRA7, CNPPD1, CDRT4, LRRCC1, EFNB3, BIRC5, SEZ6, MET, PCDHGA2, SKIDA1, SLC24A5, MCUR1, COPB1, ABCC11,
RAP2C, PITRM1, DOCK5, LRRC15, DYNC1I2, IQCK, CEBPD, INHA, MRPS24, TENM4, TMEM170A, PNMA1, KCNQ1DN, MORC2, ALOX5, TNFSF12, MRPS10, CCNL1, ATP6AP1, ETNK1, TP53TG3, SRGAP3, PTF1A, DAP, BLNK,
TMEM39A, PASD1, GBP3, BTBD16, RPS27L, ESX1, RPL15, SLC26A9, DENND2A, NETO2, GNA14, ASPSCR1, LARGE1, LRRC55, IRF1, MRPS23, LOC401296, TM9SF4, H4C11, GDPD5, PLXNA1, GNG8, FLACC1, APLP2, COX16,
EBF3, INTS13, SOX11, TJP1, CCDC150, ABCB10, CD5, VPS72, AQP11, ASL, SLC34A2, KCNJ16, AMFR, MCF2L, ALDH2, STK36, HGF, BRINP1, NOD1, USP11, ZNF24, SRPK1, RNF183, ADPGK, CEP164,
ZUP1, ABCB1, TGFA, COL4A3, ZNF184, DHX35, GPN3, MBOAT2, WDR77, RCOR2, SNTB1, TTC17, ESRP2, ASB18, SF3A2, ALG3, GID8, PPM1J, CYRIB, MCFD2, PRPH, S100P, SDC3, NAT1, DHX40,
OR56A3, SLCO3A1, TNFRSF19, CDKL5, SLC4A7, LRFN3, EXOC5, CTBS, ARMCX1, RPUSD4, CHI3L1, CYP2J2, MRM3, FLVCR2, PURA, POU3F4, LARS1, ADAMTSL1, PSMD11, ZBTB33, ADPRHL1, CLDN2, SLC4A9, AAMDC, PRRX2,
TIPE3, GALNT3, EPB41L1, EN1, SLC35D4, PSTPIP2, EVC2, TMEM154, GIP, RNASEL, CD180, RIGI, SACK1D, DIS3L2, SAT2, GPSM1, MZT1, PMM1, MYH7B, SLC8A1, ITM2C, PAK6, PLEKHA6, NAA80, FOXO1,
PRKCQ, CMYA5, HEBP1, CNTN5, ERCC5, FBXL13, EIF2AK2, WASL, PCDHB5, OR10A6, DPEP3, EBF1, MAP6, FRMD6, PDF, CYP39A1, TLK1, DMC1, ATF6, KBTBD8, TIMP4, NEBL, SLC25A1, APPBP2, XBP1,
MCTS1, MYO5A, TP53BP1, SLC7A5P2, F2RL1, PLPPR1, RPS21, FAM13A, ACSS1, RBM20, METAP1, UBR4, FBXO32, TRPC4, TNC, GCFC2, RHEB, ELP5, CYLD, PDLIM5, DEPDC5, FANCD2OS, CAND1, NR3C1, MYLIP,
SCGN, TMEM140, TTC39A, LIMA1, PPM1G, TTF2, QRICH1, ATMIN, ZRANB3, NT5E, DCHS2, MACO1, GPR158, TMEM74, LACC1, FUS, GSTA3, PRSS8, ASH1L, SLFN5, UNC5B, SRC, PDHA1, B3GALNT1, FHIP2A,
ZNF438, ENSA, CCAR2, MTERF4, ANO7, ELF3, GPA33, TPM1, NUCB2, MOB3C, STAG2, PTPRS, DNAJC5, LONRF2, SULT2B1, ZNF182, FREM2, DGKH, ZNF550, SGO2, OR2M5, MYO19, EN2, TEAD3, GPR139,
LOXL4, MBD5, CFAP184, CEP72, PALMD, CEP57, ANO1, CALM1, CWC27, SLC16A2, FZD7, NEXMIF, MCCC1, TMCO6, YAP1, IL10, FTMT, MAML3, SYT10, KRABD3, ZNF560, TYW1, TNPO1, SFMBT2, SRP54,
PDE7A, TMEM143, PROCR, RALGDS, GGA1, INHBB, KLF12, MIS18A, CALN1, BCL2, KNOP1, GRAMD2B, SNRPD3, HP, ANKH, ODAD4, RXRG, PIEZO2, SI, TEX29, TMEM63A, CD53, MAT2B, CXCL16, HNRNPA1,
CREG2, NTRK3, KMT5B, PADI1, GPAM, HEXB, FGFR1, MLLT3, TECRL, PPP1R21, RAI2, HBEGF, NPHP4, PTGER2, KIRREL3, FAM114A1, ELAVL4, TMEM45B, RPP38, SMAD2, ERC1, IDH3G, ST8SIA1, CALCRL, CHCHD4,
PRDM9, ETS2, TMEM168, ARB2A, CREB3L4, RPGR, FANCF, CAP2, CNDP2, STS, MEX3A, HS2ST1, REEP3, RPS24, SCD5, PLK2, ZNF134, TTC8, LAT, H2AC6, C5AR1, MPDZ, NDUFS5, ALOX15, ZNF302,
SMPDL3B, BCAS1, RAB5B, SRRM4, INTU, AMT, IGDCC4, ADA, PTP4A1, GRHL1, TMEM181, PCF11, HSCB, RAB2A, ZHX1, EPN3, CLTC, TMED5, C1orf50, VEZF1, CFAP418, USF3, KCNN3, ANKS6, SCRT1,
ELK1, PAFAH1B1, RIN2, RAD54B, H2BC5, SFXN1, SEMA4G, PCCB, MASP2, USO1, ZNF292, SKI, OR7A5, ZCCHC3, TRIM15, SLC1A5, FLJ44796, RANBP10, GPRASP2, MID1, SGK3, RPS23, LMX1A, RHPN2, COL6A1,
GJB7, TRAPPC4, CRISP1, DGAT1, ZFP37, S100A10, MCM7, SORCS2, ABHD16A, H2AX, ARL14, LOC93622, LYZ, CYP1A1, MSX1, MYL1, BCL2A1, TCN1, RAD23A, GDI1, PZP, C1QTNF9, JPT1, PCDH15, NEO1,
SATB1, DLGAP5, SERINC2, CDKN2C, RNF112, PHF23, OTUD6B, ROBO1, OXTR, ENOPH1, TASP1, GOLM2, UACA, CDC45, UQCR10, USP37, CENPU, H1-4, WLS, CARMIL1, IFIH1, CD226, ZHX2, STK35, SHPK,
FGGY, SLC30A4, EPDR1, RPL28, HNRNPK, DAG1, EHD4, BECN1, UBL5, CACNA2D4, PDIA3, YARS2, IST1, SLC17A9, GPS1, C19orf12, RAD18, BFSP1, POMGNT2, ERCC6, AGTPBP1, LRRC7, ETAA1, ZBED2, H2BC9,
MAK16, MAGEA12, G3BP2, HMGB1, ANKS4B, ARHGEF18, IFI16, OR3A4P, ACO1, PACS1, LRRC4C, RAB42, FRS2, ENY2, PELI3, ENC1, GPAT4, EMC2, WWP2, GID4, RPL22, AQP9, KCNN1, TST, CHMP4C,
PRDM7, HSD11B2, ROBO2, PKM, HEMK2, CDH9, HUS1, AURKB, CYP1B1, C6orf15, SPSB2, DHX8, FAIM, BUB1B, HACD2, YBX1, RAB30, ATG7, MXD3, SKIC3, OR1C1, TAS1R1, RAB3GAP2, SPAG7, PTPRG,
PLET1, SELENOO, FOLR2, PHF21B, MYC, UFM1, SERP1, ZNF570, NFATC4, SNX14, NFIX, RAC2, EFHB, TNK1, HRH1, SORBS2, FIP1L1, GPX3, WSB1, RAB9A, EIF5B, CYTH4, SLCO5A1, ACOX1, AURKA,
EPHB2, PMPCB, ACCS, SYPL2, EPHA3, STARD8, PAK5, RTL4, ME1, EIF4E1B, ARHGAP17, TMEM126B, MORF4L1, ZNF483, CER1, PRNP, ADAMTS5, TGIF2, ANKRD17, DPY30, GALNS, ZKSCAN1, CROCC, CBLN2, HOXA7,
KCNJ1, TRIM27, LPGAT1, WBP1L, DNAH17, PPARGC1B, ST6GALNAC3, WBP4, SEMA3C, GLOD5, AVPI1, TMEM176A, SACS, RGS2, SYT1, CNIH3, GRIK3, CHMP7, PUF60, ZNF587, GCNT1, PKMYT1, ZFP90, TIMM21, HINFP,
RGS17, CFB, TAPBP, PTPN2, GCDH, AGAP1, ATF7, ITPKA, SDC4, MYO10, RAB7A, TBC1D14, ATP11B, EIF4A1, TMEM178A, SAA2, CCNE2, BRF1, TLE3, PHOX2B, SRSF12, MLLT11, SORCS1, CLEC1B, ZNF589,
ARF6, TTC14, INHBE, NKX6-2, PITPNM2, OR8D2, BLZF1, SAA1, SSU72, MPLKIP, PITX3, ANK3, FAHD2A, MYB, DDIT4L, PEX5L, WWTR1, MAP3K2, ZC3H11A, CCNA2, PLSCR2, E2F3, WAC, AFF3, TNFRSF8,
ALKBH8, STMN2, TRPM3, EMC9, LRCH4, NEXN, ZNF407, ZNF687, NFIA, PRSS1, ELOVL6, HRH2, DNM2, TRPV3, C10orf120, ASB4, CWF19L2, SAFB2, TOB2, CCNE1, HDDC2, AKAP12, ZNF444, FAM149B1, PPP2R3A,
ASAH1, CISD1, RPL18, ATP11C, DIP2B, E4F1, IL22RA1, CDH10, ZNF648, CRELD1, UBR5, TTC9, FBL, VEGFC, AFMID, MED26, LOXL2, TFB1M, CDC25A, CEMIP2, LMX1B, CALHM3, MANSC1, HASPIN, LEFTY1,
LURAP1L, VEPH1, EPHB4, UGT8, RTN4, SEMA7A, VIL1, MRPL38, ACTL7B, NECTIN3, ZFP41, ZNF43, IL6, C1D, GJC1, RNF139, NKX2-2, ADNP, HOXB1, ITGB3, MRPL40, NUDT13, TYRP1, TIMM13, IL2RG,
GPRIN3, GDE1, HNRNPH3, LRRN4, ILF2, CTBP2, ASB3, ST3GAL1, ADAT2, CDKL3, PHACTR2, SACM1L, LIX1L, ELMO1, SIGIRR, PEMT, GATD1, OBSL1, ATP6V1B1, ARHGEF39, EPC2, ZBTB37, TMX3, SMCR8, RMST,
RNASE6, ACOT1, MEA1, ZC3HAV1, CALHM1, IL27RA, PIGY, MIS18BP1, FGF12, FAM216A, GABRG2, POLDIP3, RBMS1, CENPH, SEMA4F, SLC25A13, NDRG4, ACBD3, TNFRSF13C, SMCHD1, TPSB2, STAT1, RUNX1T1, H3C12, SCRN1,
AQP5, VPS13A, FLJ16734, DMRTA1, IGF1R, YIPF5, GBE1, SDR16C5, NRSN1, SYT13, ENAH, TRIM25, RND3, EFS, PPP1R7, NME4, NACC1, MPZL1, AHSA1, PHLDA1, ANXA13, RPS14, RAB11FIP4, LRRC1, TNN,
EIF4H, RIOK2, PTK7, DENND4C, DUSP22, USE1, CEBPZ, ZNF638, VCX2, YPEL2, MATCAP2, SLC66A3, STX18, ADSS2, MAN2C1, WFDC2, LBH, EPS8L2, COMMD4, MMP10, OR5AR1, KRT9, MAN1A1, ZNF185, MSC,
LINS1, PTPRM, PARP8, NANOS3, CDK1, LHX6, MMRN1, NAP1L4, CLPB, THRA, UTP15, MX1, MAP3K8, TPMT, STRBP, KDM2B, GALNT5, GRM4, TBC1D2, EIF3M, ST6GAL1, POGK, ALDH1A1, TMEM98, PHIP,
ABCD3, ARHGDIA, SERPINE1, SLC1A4, TFPT, TCEA1, FZD2, DND1, CASD1, TRMT11, JKAMP, FOXD2, CEP170, MIIP, HERPUD2, GBX2, TMEM184B, BCHE, AKR1C3, NR1H2, PHLDA2, PDPN, L1TD1, SPRY4, H1-10-AS1,
LDAF1, HPGD, ACBD4, COL16A1, NSDHL, LEMD1, SPINK1, MAP7D3, DNAJC6, MARVELD1, ARHGAP23, TSPAN8, ZNRD2, HSD3B1, PSMB9, SPTLC2, FAM3B, PDGFC, SP110, RHBDF1, LCP1, ZBTB40, UPK1A, STK31, CHML,
PODN, HSD17B12, TG, TM6SF1, MAD1L1, FUBP3, ZNF595, MTF2, TFAP2B, CHMP2A, SFMBT1, EIF3L, HNRNPU, PTGR3, TESK2, HIPK3, PDE4D, ASPRV1, DALRD3, APOBEC3D, CTH, TEK, RIC3, DOCK9, PBLD,
SNX3, ZEB2, SLX9, ZBED3, ADAM23, CD14, TIPRL, HOXC4, SAMTOR, SPEG, CD83, VPS13C, DPYD, TERF2IP, NTMT1, LOC101928761, NOP58, VPS18, COL21A1, EDN1, HSDL1, COPZ2, CPXCR1, ORC4, ITPR2,
PABPC5, ADRB3, LGALS8, MMP20, ZNF536, CCDC63, HSD17B2, GSAP, LAPTM4A, KIF3A, BRMS1, RASA1, LENG9, TNFSF11, BAGE3, DCLK3, RNF167, FLJ46347, MEOX2, YPEL3, RPS9, CCDC198, YWHAE, GAD2, CGN,
CRKL, OR7A17, PCNX2, CDH1, LIPE, ZFP64, RNF207, KCTD8, ENO3, SLC36A4, CDC20, BEST3, SERGEF, ATP5F1D, APOOL, ERAP2, SPATA16, ZNF34, LYN, QPRT, FOXD4, SGK1, ANKHD1, DPYSL4, FHIT,
LINGO2, MTFR2, CMTM1, INTS6, XIST, AGL, NDUFAF6, LASP1, COL17A1, ZDHHC2, NDUFV1, PPCS, ACTR2, ASPHD1, IFITM1, KIF20A, NRG1, BHLHE40, IRF6, BTG2, LRRFIP1, IFT38, UBE2G2, CABLES2, TMSB15A,
KYNU, TMEM87A, C1orf159, ETV2, MAGEB6, RGS16, GRIN2A, DCP1B, RGSL1, CDH7, TRIM24, GRHL2, TMCO4, BCAT1, CEACAM1, CYSTM1, SHPRH, PRRG1, ZBTB43, SMCO3, ARRDC4, RBFOX2, CTNNB1, CHRM4, PRKDC,
PCSK6, MOV10, SLC6A14, ZC3H3, UBE2D3, YAF2, TNS3, TM9SF3, SPACA5, CRISPLD2, DHRS9, PROS1, SIRT5, LRP8, VASP, RABIF, PCIF1, METTL15, DLGAP4, CUL2, DOCK8, IL6R, HDGFL1, IRX1, ANKRD54,
DDX24, ATF5, CAPN9, RHOF, AP5M1, NPFFR2, RSPO3, BRWD1, CMPK1, KCNA3, COG7, DHX37, AFF4, SH3BGRL3, HSDL2, GZF1, LRIT1, ZCWPW1, ATP5IF1, GCLM, LGALS12, A2M, ERGIC2, DNAH9, PRSS23,
LAMA2, SLC7A2, MED31, SRRM2, GNG10, EHMT1, MPDU1, PPP1R26, PGAP1, TMEM41B, SLC6A15, CDH13, RPL21, SMCO4, KIF16B, CYB5R2, EOMES, ARHGAP1, MGRN1, GRM2, CIITA, VIPR1, RNF182, METTL18, MOB3B,
LMBRD2, ITSN2, GABRA6, FLYWCH1, RGS4, GRK4, SLC71A1, KRT12, MAGI2, NDUFB4, S100A14, IGFBPL1, AREG, ZBTB34, NLK, RCBTB1, ARSA, ITGA9, RPH3A, MAML2, SPATS1, CD6, TICAM2, HLCS, COX7C,
TP53TG1, PNMA2, CCDC82, SLC32A1, ACKR4, DIPK1C, WHRN, NTPCR, PRIM2, PIK3CD, NT5DC2, BRCC3, TOLLIP, PBK, CFAP47, CHST13, WNT7B, HOXC10, C3orf38, HIVEP2, POLR3B, RARS1, MATN1, SNURF, SIK1,
SARAF, GCLC, JAG1, TGM6, ZFYVE1, PEX11B, NHLRC1, SPRY2, DLL4, M6PR, MRM2, PIK3R2, STAB2, FMO4, LETM2, GART, MED25, FUT8, BICRA, SS18L1, UBC, ACADSB, SLC18A2, TAGLN2, IP6K1,
RPL39, UBE2B, ZNF280B, COMT, ZCCHC14, HSD17B11, MYOM2, CCDC88A, MSX2, NR4A3, ISLR2, P4HA3, ATG9B, TNIP3, PPIL3, PIRT, ITPKB, SLC39A1, AGK, SH3GL2, IL18RAP, NXPH1, VPS53, CXCR2, OR8U1,
MRPL58, SLC66A2, DDX21, ZC2HC1A, NODAL, B4GALT5, ARHGAP42, ZFP42, NMUR2, CRB2, PRMT7, SFRP4, AK5, NRTN, IFIT2, NAMPT, POLD4, TEX9, SMIM12, AMMECR1L, FAM50A, KLHL21, CDH3, KATNIP, RIC1,
RAB6A, ZNF326, GPR87, ASAP3, ST20-AS1, FBXL16, PGRMC2, SMS, HK3, RUSC2, BAG1, ETFRF1, RABGAP1L, GAPDHS, TFEB, PREX2, RPP25, AHCYL1, MDGA1, NAIF1, SH2B1, ZNF225, CLDN6, EGLN3, FBXO31,
SNX27, BLTP1, EIF1, CAPN10, GGH, RAB25, PREPL, TMC1, UBA2, KLHL42, PTCD1, SLC6A7, TOR3A, APOBEC3B, CFC1, C1orf54, HEATR1, PTPDC1, H3-3B, B3GNT2, DMRT1, NFE2L3, ALAS1, USP39, TRA2A,
NSMCE2, VAPB, GPATCH2, FAM3C, MED13, CRYAA, NUSAP1, LPIN1, MOSPD3, VPS39, TTLL9, FGFR3, ARHGAP6, IQGAP2, DYNAP, SYPL1, CAPN5, PPA2, FMC1, B3GALT5, HPCAL1, GLDC, CCDC102B, SCAMP2, TMEM65,
LPAR5, MOG, MACROD2, WASHC3, HS6ST2, EME2, WNT5A, MT1F, TCP1, VIM, RNASEH2B, PLBD1, PIGV, ABTB3, LARS2, SNX20, TCEAL4, MIR99AHG, CLEC16A, ARHGEF26, MSR1, KRTAP3-2, RBM12B, NXF1, RNASET2,
SEMA4C, SRRT, CITED2, DAB2, SLC39A6, FABP6, ZIM2, ATRX, FBXO22, RRAGC, SLC29A1, PI3, OAZ2, APEX1, KLF17, PITX1, CXXC5, BMP2K, DDX11, RAP2A, ANKRD11, SPINDOC, ARMC9, SMAD5, OR6S1,
UROS, FLNB, CABLES1, JMJD1C, PPP1R10, DLGAP1, LRBA, FAM91A1, C1QA, COMMD7, GAL, DTD2, DIS3L, FBXO7, UBE4A, RCOR3, SKIL, ZNF436, WDR59, ZCCHC8, ZBTB5, GAB1, MN1, KLHL7, RANGAP1,
BLMH, RGP1, NINJ2, ZNF473, ZFP36L1, SESN3, ASB9, PAQR8, GABRP, CRYGD, FBXO9, CACNB3, TMPRSS9, TUBB2B, MRAP2, SLC27A2, P2RX2, JAK3, ENPP1, TLE2, ANO3, TRPV6, OSBPL7, ZPBP, TMEM238,
ZNF654, KLF13, GFPT2, NCF2, EXT1, VCP, ASNS, SUCLG2, ZBTB35, HIPK2, ACSL1, TRAF6, SOCS3, TMEM117, HINT3, RNF144A, NCOR2, GHITM, SLC16A1, PTGIS, INHBC, VHL, NKTR, HCG11, ZNF559,
ADAP1, ACTN4, SMARCAL1, ASF1B, ARF4, LCN2, N4BP2L1, WDHD1, GNLY, LAMA1, MPP2, MED29, CHD5, SLIT2, AMOTL1, LRRN2, BCLAF1, ZNF280C, FKBP11, DIAPH3, LRRC36, ABLIM3, SRSF6, PIP4K2A, CLEC11A,
CDK2, RUNX2, MAP2K1, FOXD1, INPP5J, MTHFR, CEP250, BTBD9, EPHX4, PLCL2, HNRNPUL1, GNB1L, RMND5B, MIDN, TBC1D10B, TFDP1, MCU, UNK, SPIRE2, ARHGEF10, H4C1, POMT1, VPS50, SLC2A12, CCDC66,
CACNA1D, CNPY1, TFAP2C, RAB21, HEXA, PHYH, AP2B1, OLA1, WWOX, AKAP13, RAB11FIP1, BORCS6, SALL2, GNG2, FBXW10, SGMS2, PARP11, SOX14, ATP10A, UNC13A, KRT24, THOP1, CELSR3, FEM1C, KCMF1,
RIMS2, EIF5A2, OAZ1, CDH2, TFF3, ZNF585A, LMO1, LHFPL3, DCP1A, ID1, NUMBL, DGCR2, PKHD1L1, CRYZL1, NHSL1, APOC2, DIRC1, NABP1, STEAP1, H2BC26, EREG, TSKS, PHF5A, MAPK15, FGFBP1,
SEMA6D, MAGEF1, PRMT8, KLF2, RETN, TSPAN2, ATP8A1, H1-1, LNX2, SEC14L4, AP3S1, NECTIN4, SPOCD1, NKX2-3, SLC16A6, EIF2AK4, PURB, CERKL, TMEM87B, UGT2A3, KIAA2013, LSAMP, CHMP4B, ZNF680, OLFM3,
FIGN, TRIM63, CCDC85A, LRRC49, BTC, USP31, BSND, VAMP1, FRK, GET4, OR51I2, MT2A, SGCG, LRP1B, ZNF567, DES, SIRT2, IVNS1ABP, ZIC1, IL12B, TRMT61A, ZNF488, FSD1L, FARSA, PCDH12,
SNAPC3, CNTN3, ATRNL1, H2BC4, ZNF227, DIPK2A, ASPA, TBC1D16, BIN3, MTRF1L, C6orf118, SLC7A8, RCAN2, ADIPOR1, CALM3, REPS1, PIP4P1, TRIM44, PLEKHA8, BRK1, HMGB1P1, CACNA1I, PRR15L, SLC25A51, MSL1,
STIM1, PAX5, TRIM4, KLHL5, TMEM268, SULT1E1, PIN4, TNFRSF12A, MON1B, METTL17, THOC6, FMO1, KIRREL2, OXCT1, KIF1C, PCMT1, NHS, FGF3, ADAMTS18, CHST4, APIP, PAQR3, PTGS1, APOH, HAL,
PHOSPHO2, TIMM23, PCDHGB3, CNOT6L, CRYBB3, TBCE, NKIRAS1, LAMA4, MORN5, PRKAR1A, FAM43A, POMP, ZC3H11D, ARHGEF28, KIF21A, PRKAG1, CACNA1A, PLEKHG1, NEUROD1, CA3, ACVR2A, GPATCH3, MNMIP1, CDYL, TRARG1,
FNDC4, RFFL, PARD6G, LAP3, LSP1, CA4, MALT1, CNOT11, CASP3, BDKRB2, AGR2, GRK3, HOMER2, TATDN1, BARHL1, HDLBP, HYCC1, USP29, KLF16, GAS1, ADAMTS6, MPHOSPH6, NFKBIZ, NR0B2, INSC,
FEZF2, PGA5, CDKN1C, ELF2, GATA6, ALPG, ABCC5, NPLOC4, SGTA, ZFP36, PHLPP2, CBFB, NCOA1, SERINC5, RELL1, ATG12, CCNB2, DLST, NID1, SYT4, PAM, C14orf132, TMEM105, MAGEA3, MUC2,
ELL3, NRG3, SELENOK, APH1A, ABHD8, NME3, AMD1P2, PHAF1, SLC26A2, IDS, SLA, LNX1, BOC, AARD, GPATCH1, SBSN, PFAS, ZMAT5, VRK1, KCNH8, ATP6V1G1, GHR, TPCN1, SPPL2A, TOR1AIP2,
PPDPF, TCEAL1, IL15, BMPER, KRT20, KALRN, ZNF148, KCTD15, FASTKD2, FAM13C, DNAH7, ACF, KCNJ8, CAMK2B, ELOC, BTK, SH3BGRL2, IQGAP3, FLJ45721, WWC1, EPCAM, TLE4, SLC35F3, RIPOR2, MRTFA,
RAG2, MRE11, CDC23, CLN6, RGL2, RBPMS2, EPHA1, IQGAP1, SUMO1, ICE2, PDCL3, ABCC12, TPST2, TRAF4, SEPTIN9, TMEM177, PDPK1, TMEM18, CRTC1, BMPR1B, RBFOX1, PLA2G3, UBE2L6, NPAP1, USP2,
CALB1, SRSF9, CSTB, MEF2B, LUZP1, XYLT1, BCAS3, GNE, CHCHD7, C6orf120, FANK1, ARHGEF19, DTNA, BRINP3, GPM6A, CHFR, PCBP1, RFX4, ZNF616, COPG2, ACVR1B, APLF, FUCA1, AVEN, LATS2,
PHYHIPL, TAF13, SNX9, DEFB115, GLT6D1, PAPOLA, ADAMTS19, WDR49, PCDHGB1, VPS51, FBXO47, GMEB1, CERS6, DHCR7, NR1H3, FAM241A, TCEAL8, CCDC88B, SEMA6A, EEF1G, PTK6, ARMC5, COL8A1, PLSCR1, BASP1,
CHRDL2, RAD23B, SDCBP, ADCY1, TACC1, ADAMTS15, MIR9-1HG, BCL3, NUMA1, TRIM26, FOXC1, CPS1, MTUS2, FGD1, ARID3B, TAF1D, THADA, CYBRD1, MBNL2, TMT1A, CNGA3, EBPL, ERGIC3, GMEB2, ZFC3H1,
POLR2E, POF1B, REP15, LYSMD2, PEF1, OCIAD1, MAPKAPK3, TMEM106A, HECTD3, NBPF3, TRIM34, COP1, CDCA2, BCAR1, GNAO1, HBG2, ZNF143, GC, RFX6, RFC3, MRPS31, ARID1A, IRS2, LRATD1, DGKQ,
ZNF575, CSGALNACT2, KCNG2, PPRC1, AWAT2, PRR11, NME8, CDA, CTSW, MBTPS1, AADAT, WDR82, CASP4, VCPKMT, GLT8D2, SLC25A15, ZBTB18, KLK10, IK, CLDN3, CPM, SULF1, TRAPPC2, G0S2, GLG1,
NEGR1, FAM3A, SPACA7, EDRF1, LRRIQ1, IGFLR1, HOXD12, WIPF2, CDCA8, STXBP5, AFF1, CD44, FBXW11, VMP1, SPOCK1, NR2F6, MTNR1A, SNX13, HLA-DQB1, SNHG29, NBR1, GIGYF2, NRBP2, KATNAL1, ARF3,
GLRX, RBAK, RPL37, PIK3AP1, FZD1, WDR88, LCA5, MYOZ2, LOC283357, KIF11, SC5D, TRADD, RSF1, RBMX, SERPINB11, MTFR1, ISOC2, DUS2, MRAS, CTSL, DSTYK, ZBTB10, LRRN1, NKIRAS2, SRFBP1,
AKAP11, ZDHHC15, ZNF395, NOL9, GNAI1, NPTX1, NPVF, TTC1, RGS22, ZFR, PPM1E, SARS1, TNFSF10, C2CD2, EFNB2, EPHB1, CDC42EP3, HAUS6, TNFRSF17, ASB5, RHOD, CHRAC1, MSANTD4, CDK2AP1, TTC39B,
RASA4, SCG2, GNA11, LIPH, TLCD1, CLIP3, TCERG1, SEC61A1, DCST2, BTG3, ARRDC3, AKIRIN2, VCF1, THRB, KICS2, MTSS1, POLE4, CARD6, CHST8, CARS1, OXA1L, MND1, ZC3H15, LGMN, ZNF652,
COX6C, CCL20, HOXB9, NDEL1, FAM20C, CA2, ZFAT, RYR2, NR6A1, COX10, DPEP1, MPIG6B, RNF115, IFNAR2, ADH7, ADGRL1, ARID4B, PAPPA2, P4HA2, ECT2, SOD2, ARFGAP3, MB21D2, CLASP2, MYEOV,
CBY1, MAN1C1, RPAP1, HNRNPLL, PDE10A, PPIH, ABCB7, NDFIP1, PLCE1, LDLRAD4, SENP2, DNAJC13, SLC24A3, DIPK1A, MESD, PNPLA8, TEX264, CD68, PPM1A, TBC1D4, MRPL36, BAIAP2L1, S100A1, IDUA, PROX1,
VAV3, RC3H2, FAT2, SPDEF, CHD4, LTF, TSLIG2, INF2, OR2B2, TNS2, BRPF3, DOCK1, PDCD6IP, CLDN5, NUDT3, SLC38A5, LIPC, BST1, KCNC1, ERP27, TEX15, CLCN6, MYF5, ZNF142, CCDC102A,
ERRFI1, ZBTB1, SREK1IP1, SPATA31G1, C12orf60, PARP2, SMARCAD1, ODAD3, SLC10A2, ZDHHC21, H2AC7, USP25, ZCCHC2, WBP1, DOHH, CD82, KCNK9, LMCD1, KIFC1, GGA2, RALGAPB, F8A1, CNKSR3, ANKRD44, PNRC1,
PIGL, RXFP4, TLE1, CBX7, LGTN, FAM181B, BTF3, PRMT6, CD2AP, PRKCI, NME1, MIER3, MEI4, MTG2, HECTD2, SNUPN, NPR1, TSPAN1, SON, VPREB1, POPDC3, SOHLH1, ARPC1A, ILRUN, ZNRF2,
WDR35, MPND, NOL4, ATCAY, OR4N5, HLF, EPS8L1, AKR1B10, TRAM2, FLRT3, ZMYM1, GAN, DENND2D, PXN, TRIM2, EZH2, COMMD10, ALDH1B1, DACT3, TALDO1, HS6ST3, HEPH, TMEM107, ATM, TIAL1,
CDC42EP5, AIF1, SMIM8, OPA3, ERGIC1, FBXL12, MMRN2, WDFY2, SFTPB, EIF4G2, LDHC, MCHR2, EMP1, AP1M2, GTSF1L, LGI1, TAFA5, GPRC6A, EPB41L4A, CDCA5, CAPRIN2, FARP1, KRTAP19-1, PMS1, PSTPIP1,
ELAVL2, ADAM29, AMACR, FBXL14, TRAPPC3, NKX3-1, PLCD3, FOXD3, EPHB3, ACTR3B, SH3TC2, RESF1, ZNF547, HSPB1, MSH5, ATG4C, MED23, CLDN1, C19orf47, GRN, MAPKBP1, RNF14, EDA, DCTN2, TICRR,
ZNF175, FSTL1, ZDHHC11, RFX5, LGALS2, VPS35, NLGN4X, GPR108, CACNG3, EYA2, GNB2, RTL3, PDE4B, TET1, RBP4, SNX1, PRKG1, CDCA4, GNG4, RAPGEF5, DDAH2, ZNF174, IRS1, SIM2, NUPR2

Link: http://www.ncbi.nlm.nih.gov/gene/6657
